RIMOC1 (Homo sapiens): relations recorded in MSigDB transcription factor motif sets

RIMOC1 has its expression controlled by AR; LEF1; PDX1; STAT1; STAT2.